microRNA set: regulation of branching involved in lung morphogenesis (GO:0061046)
Species: Mus musculus
Database: miEAA, GO Annotations indirect mature

microRNAs (8):
mmu-miR-712-5p, mmu-miR-145a-5p, mmu-miR-3473c, mmu-miR-124-3p, mmu-miR-124-5p, mmu-miR-343, mmu-miR-202-5p, mmu-miR-202-3p
